Structure: Z1.ppaa
Species: Caenorhabditis elegans
Database: Alliance of Genome Resources curated wild-type expression
Description: Post-embryonic cell of pedigree Z1.ppaa.
Identifier: WBbt:0007629
Parent terms: is a post-embryonic cell

Genes expressed here (1):
- lin-12 (lin-12/Notch intracellular domain): (Nematoda Life Stage, in situ reporter) PMID:8647389
